synaptic vesicle uncoating
Mus musculus, Gene Ontology annotations

The removal of the protein coat on a synaptic vesicle following the pinching step at the end of budding from the presynaptic membrane.

Identifier: GO:0016191
Synonyms: synaptic vesicle coat depolymerization; synaptic vesicle coat protein depolymerization
Parent terms: is a clathrin coat disassembly; part of synaptic vesicle endocytosis
Aspect: biological process
Evidence codes: IBA biological aspect of ancestor; IDA direct assay; IMP mutant phenotype

Genes annotated directly (2):
- Dnajc6 (DnaJ heat shock protein family (Hsp40) member C6): involved in, IDA (occurs in cerebellum) PMID:20160091; IDA (occurs in hippocampal formation) PMID:20160091; IMP (occurs in cerebellum) PMID:20160091; IMP (occurs in hippocampal formation) PMID:20160091; 1 more
- Synj1 (synaptojanin 1): acts upstream of or within, IMP PMID:12481038 | involved in, IDA (occurs in Schaffer collateral - CA1 synapse) PMID:10535736; IMP (occurs in Schaffer collateral - CA1 synapse) PMID:10535736
